Phenotype: small xiphoid process
Species: Mus musculus
Database: Mouse Genome Informatics, Mammalian Phenotype annotations of single-gene genotypes
Description: reduced size of the caudal tip of the sternum
Identifier: MP:0004680
Parent terms: is a abnormal xiphoid process morphology

Genes whose perturbation gives this phenotype (3):
- Hoxa10 (homeobox A10): Hoxa10<tm1Ipc>/Hoxa10<tm1Ipc> PMID:7667266
- Kat2a (K(lysine) acetyltransferase 2A): Kat2a<tm3Roth>/Kat2a<tm3Roth> PMID:18430026; Kat2a<tm1Roth>/Kat2a<tm3Roth> PMID:18430026
- Lmna (lamin A): Lmna<tm2Stw>/Lmna<tm2Stw> PMID:12748643
